Disease: frontotemporal dementia and/or amyotrophic lateral sclerosis 4
Species: Xenopus tropicalis
Database: Alliance of Genome Resources disease annotations
Description: An amyotrophic lateral sclerosis that has material basis in mutation in the TBK1 gene on chromosome 12q14.
Identifier: DOID:0110069
Synonyms: FTDALS4
Parent terms: is a genetic disease; is a Frontotemporal Dementia and/or Amyotrophic Lateral Sclerosis
Evidence codes: IEA electronic annotation

Associated genes (1):
- tbk1 (TANK binding kinase 1): implicated via orthology, IEA based on TBK1 (Hsa)
